Organism: Xenopus tropicalis
Source: Gene Ontology annotations
Aspect: molecular function
Evidence codes: IBA biological aspect of ancestor

Genes annotated directly (1):
- slc35b2 (solute carrier family 35 member B2): enables, IBA

GO term: 3'-phosphoadenosine 5'-phosphosulfate transmembrane transporter activity
Enables the transfer of 3'-phosphoadenosine 5'-phosphosulfate, a naturally occurring mixed anhydride synthesized from adenosine 5'-phosphosulfate, from one side of a membrane to the other.
Identifier: GO:0046964
Synonyms: 3'-phosphoadenosine 5'-phosphosulphate transporter activity; adenosine 3'-phosphate 5'-phosphosulfate transmembrane transporter activity; PAPS transporter activity
Parent terms: is a adenine nucleotide transmembrane transporter activity; is a purine ribonucleotide transmembrane transporter activity; is a sulfur compound transmembrane transporter activity
